# Human papillomavirus type 67 E6

Organism: Homo sapiens
Source: Enrichr library Virus-Host PPI P-HIPSTer 2020
Set type: human proteins that interact, or are predicted to interact, with a virus or viral protein
Resource: http://phipster.org/

Genes (14):
- APP (amyloid beta precursor protein)
- ARHGEF4 (Rho guanine nucleotide exchange factor 4)
- ARRB2 (arrestin beta 2)
- ATM (ATM serine/threonine kinase)
- B2M (beta-2-microglobulin)
- BAG3 (BAG cochaperone 3)
- ELAVL1 (ELAV like RNA binding protein 1)
- ESR1 (estrogen receptor 1)
- FN1 (fibronectin 1)
- GRB2 (growth factor receptor bound protein 2)
- SRC (SRC proto-oncogene, non-receptor tyrosine kinase)
- STAT1 (signal transducer and activator of transcription 1)
- STAT3 (signal transducer and activator of transcription 3)
- VCAM1 (vascular cell adhesion molecule 1)
